Organism: Mus musculus
Source: miEAA, miRTarBase mature

microRNAs (5):
mmu-miR-298-5p, mmu-miR-709, mmu-miR-362-3p, mmu-miR-34b-3p, mmu-miR-329-3p

microRNA set: Ttc19
